# PMC8346236-NIHMS1724355-supplement-6.xlsx-HBEC Down genes-Tead peaks-Unnamed 3

Organism: Homo sapiens
Source: Enrichr library Rummagene signatures
Set type: gene sets mined from supplementary tables of open-access papers
Resource: https://rummagene.com/

Labelled down (20):
ACER3 ARHGAP23 AXL BNC1 BST1 CCND1 CXCL16 FSCN1 NTN4 PRKCH PTPN14 RRM2 SLC1A1 SLC22A4 SLC7A1 SPARC SPRR3 TGFB2 TINAGL1 VWA1

Study: PMC8346236
